Organism: Homo sapiens
Source: miEAA, miRWalk GO mature

microRNAs (17):
- hsa-miR-98-5p
- hsa-miR-296-5p
- hsa-miR-223-3p
- hsa-miR-504-5p
- hsa-miR-203a-3p
- hsa-miR-335-5p
- hsa-miR-421
- hsa-miR-365a-3p
- hsa-miR-30a-5p
- hsa-miR-19a-3p
- hsa-miR-122-5p
- hsa-miR-148b-3p
- hsa-miR-106a-5p
- hsa-miR-21-5p
- hsa-miR-146a-5p
- hsa-let-7b-5p
- hsa-miR-1-3p

microRNA set: GO0006927 transformed cell apoptotic process
